microRNA set: mediator complex (GO:0016592)
Species: Homo sapiens
Database: miEAA, GO Annotations indirect mature

microRNAs (757):
hsa-miR-2052, hsa-miR-6831-3p, hsa-miR-6743-5p, hsa-miR-152-3p, hsa-miR-548aj-5p, hsa-miR-1229-3p, hsa-miR-125b-5p, hsa-miR-3143, hsa-miR-3913-5p, hsa-miR-323b-3p, hsa-miR-330-5p, hsa-miR-512-3p, hsa-miR-3622b-5p, hsa-miR-8052, hsa-miR-4507, hsa-miR-548c-3p, hsa-miR-3672, hsa-miR-216b-5p, hsa-miR-1468-3p, hsa-miR-1262, hsa-miR-1185-5p, hsa-miR-488-3p, hsa-miR-5582-3p, hsa-miR-532-3p, hsa-miR-454-5p,
hsa-miR-520a-3p, hsa-miR-383-3p, hsa-miR-3925-3p, hsa-miR-558, hsa-miR-4505, hsa-miR-143-5p, hsa-miR-452-5p, hsa-miR-3605-5p, hsa-miR-26a-5p, hsa-miR-892b, hsa-miR-642a-5p, hsa-let-7c-5p, hsa-miR-6834-5p, hsa-miR-3648, hsa-miR-550a-5p, hsa-miR-548ap-5p, hsa-miR-520g-3p, hsa-miR-6867-3p, hsa-miR-214-3p, hsa-miR-8062, hsa-miR-3666, hsa-miR-573, hsa-miR-146a-5p, hsa-miR-6829-5p, hsa-miR-6831-5p,
hsa-miR-1246, hsa-miR-6754-5p, hsa-miR-7109-3p, hsa-miR-4518, hsa-miR-3929, hsa-miR-570-3p, hsa-miR-1273h-5p, hsa-miR-4511, hsa-miR-6772-5p, hsa-miR-382-3p, hsa-miR-4727-3p, hsa-miR-6753-5p, hsa-miR-4695-5p, hsa-miR-619-3p, hsa-miR-590-3p, hsa-miR-92a-3p, hsa-miR-181b-5p, hsa-miR-6511b-3p, hsa-miR-5590-3p, hsa-miR-572, hsa-miR-30d-5p, hsa-miR-6511a-3p, hsa-miR-661, hsa-miR-378e, hsa-miR-3689c,
hsa-miR-5696, hsa-miR-125a-5p, hsa-miR-6771-3p, hsa-miR-3189-3p, hsa-miR-377-5p, hsa-miR-23a-5p, hsa-miR-1247-3p, hsa-miR-378b, hsa-miR-1298-5p, hsa-miR-7106-5p, hsa-miR-5688, hsa-miR-20b-3p, hsa-miR-448, hsa-miR-485-5p, hsa-miR-6124, hsa-miR-3617-3p, hsa-miR-6512-3p, hsa-miR-6808-5p, hsa-miR-4795-5p, hsa-miR-422a, hsa-miR-4671-3p, hsa-miR-6785-5p, hsa-miR-1251-3p, hsa-miR-16-5p, hsa-miR-6768-5p,
hsa-miR-520e-3p, hsa-miR-6824-3p, hsa-miR-6883-5p, hsa-miR-548ah-5p, hsa-miR-6747-3p, hsa-miR-3202, hsa-miR-3667-3p, hsa-miR-324-3p, hsa-miR-149-3p, hsa-miR-559, hsa-miR-4508, hsa-miR-320a-3p, hsa-miR-4765, hsa-miR-129-2-3p, hsa-miR-3199, hsa-miR-92b-3p, hsa-miR-4537, hsa-miR-3689d, hsa-miR-216a-5p, hsa-miR-185-5p, hsa-miR-5690, hsa-miR-7844-5p, hsa-miR-4253, hsa-miR-7113-3p, hsa-miR-4645-5p,
hsa-miR-548ad-5p, hsa-miR-148a-3p, hsa-miR-3118, hsa-miR-122-5p, hsa-miR-4698, hsa-miR-378h, hsa-miR-148b-3p, hsa-miR-30a-5p, hsa-miR-6769b-5p, hsa-miR-520d-5p, hsa-miR-4492, hsa-miR-4722-5p, hsa-miR-542-3p, hsa-miR-93-5p, hsa-miR-519a-3p, hsa-miR-331-3p, hsa-miR-4707-3p, hsa-miR-373-5p, hsa-miR-3689a-3p, hsa-miR-4656, hsa-miR-4433a-3p, hsa-miR-378a-3p, hsa-miR-18a-3p, hsa-miR-320e, hsa-miR-340-5p,
hsa-miR-361-3p, hsa-miR-3174, hsa-miR-373-3p, hsa-miR-145-5p, hsa-miR-7160-5p, hsa-miR-6884-5p, hsa-miR-3692-3p, hsa-miR-4311, hsa-miR-4653-3p, hsa-miR-8054, hsa-miR-192-5p, hsa-miR-3180-5p, hsa-miR-151a-3p, hsa-miR-6857-3p, hsa-miR-6739-5p, hsa-miR-19b-1-5p, hsa-miR-4650-3p, hsa-miR-153-5p, hsa-miR-4797-3p, hsa-miR-664a-3p, hsa-miR-6861-5p, hsa-miR-548ar-5p, hsa-miR-5589-5p, hsa-miR-6858-3p, hsa-miR-1182,
hsa-miR-3689f, hsa-miR-650, hsa-miR-6086, hsa-miR-1914-3p, hsa-miR-4738-3p, hsa-miR-6746-5p, hsa-miR-3662, hsa-miR-4676-3p, hsa-miR-1910-5p, hsa-miR-3133, hsa-miR-6891-3p, hsa-miR-520h, hsa-miR-3187-5p, hsa-miR-3689b-3p, hsa-miR-548d-5p, hsa-miR-889-3p, hsa-miR-1271-3p, hsa-miR-122b-5p, hsa-miR-140-5p, hsa-miR-103a-3p, hsa-miR-30b-3p, hsa-miR-4486, hsa-miR-548aq-5p, hsa-miR-5194, hsa-miR-6749-5p,
hsa-miR-519c-3p, hsa-miR-6718-5p, hsa-miR-24-3p, hsa-miR-562, hsa-miR-4649-3p, hsa-miR-548ax, hsa-miR-186-5p, hsa-miR-18a-5p, hsa-miR-4783-5p, hsa-miR-548am-5p, hsa-miR-1267, hsa-miR-664b-3p, hsa-miR-6811-5p, hsa-miR-1304-3p, hsa-miR-4722-3p, hsa-miR-1324, hsa-miR-199a-5p, hsa-miR-3178, hsa-miR-197-3p, hsa-miR-495-3p, hsa-miR-130b-3p, hsa-miR-6516-3p, hsa-miR-6501-5p, hsa-miR-6851-5p, hsa-miR-302e,
hsa-miR-5787, hsa-miR-6129, hsa-miR-3614-5p, hsa-miR-6738-5p, hsa-miR-3163, hsa-miR-25-5p, hsa-miR-6776-5p, hsa-miR-5571-5p, hsa-miR-6812-3p, hsa-miR-372-5p, hsa-miR-128-3p, hsa-miR-6799-5p, hsa-miR-330-3p, hsa-miR-190a-5p, hsa-miR-6833-5p, hsa-miR-8085, hsa-miR-568, hsa-miR-548p, hsa-miR-6788-5p, hsa-miR-1226-5p, hsa-miR-215-5p, hsa-miR-3190-5p, hsa-miR-30e-5p, hsa-miR-603, hsa-miR-548s,
hsa-miR-378d, hsa-miR-224-5p, hsa-miR-887-5p, hsa-miR-6508-3p, hsa-miR-548az-3p, hsa-miR-1587, hsa-miR-19b-2-5p, hsa-miR-6849-3p, hsa-miR-513a-5p, hsa-miR-3663-5p, hsa-miR-1306-5p, hsa-miR-5006-3p, hsa-miR-548g-5p, hsa-miR-6880-5p, hsa-miR-5197-3p, hsa-miR-616-3p, hsa-miR-4724-5p, hsa-miR-6507-3p, hsa-miR-100-3p, hsa-miR-520d-3p, hsa-miR-510-3p, hsa-miR-7152-3p, hsa-miR-4446-5p, hsa-miR-4647, hsa-miR-548ak,
hsa-miR-668-3p, hsa-miR-1307-3p, hsa-miR-1266-5p, hsa-miR-1245a, hsa-miR-4768-3p, hsa-miR-3135b, hsa-miR-106b-5p, hsa-miR-4676-5p, hsa-miR-4755-5p, hsa-miR-6780a-5p, hsa-miR-548ab, hsa-miR-548x-5p, hsa-miR-548k, hsa-miR-6821-3p, hsa-miR-548bb-5p, hsa-miR-516b-3p, hsa-miR-3927-3p, hsa-miR-1236-5p, hsa-miR-520f-3p, hsa-miR-4701-3p, hsa-miR-660-5p, hsa-miR-4775, hsa-miR-6752-3p, hsa-miR-6852-5p, hsa-miR-6875-3p,
hsa-miR-338-5p, hsa-miR-130a-3p, hsa-miR-1281, hsa-miR-548y, hsa-miR-4257, hsa-miR-508-5p, hsa-miR-1285-3p, hsa-miR-6769a-5p, hsa-miR-504-3p, hsa-miR-378i, hsa-miR-424-5p, hsa-miR-6771-5p, hsa-miR-7703, hsa-miR-4713-5p, hsa-miR-548t-5p, hsa-miR-4740-3p, hsa-miR-328-3p, hsa-miR-4685-3p, hsa-miR-766-3p, hsa-miR-744-5p, hsa-miR-543, hsa-miR-23b-5p, hsa-miR-409-3p, hsa-miR-4747-3p, hsa-miR-943,
hsa-miR-670-5p, hsa-miR-129-1-3p, hsa-miR-466, hsa-miR-302d-3p, hsa-miR-335-5p, hsa-miR-580-5p, hsa-miR-5582-5p, hsa-miR-4318, hsa-miR-935, hsa-miR-205-5p, hsa-miR-4307, hsa-miR-940, hsa-miR-3940-5p, hsa-miR-4493, hsa-miR-378a-5p, hsa-miR-625-3p, hsa-miR-383-5p, hsa-miR-1296-5p, hsa-miR-5089-3p, hsa-miR-142-3p, hsa-miR-101-3p, hsa-miR-4643, hsa-miR-6890-3p, hsa-miR-1253, hsa-miR-6855-3p,
hsa-miR-6795-3p, hsa-miR-4789-5p, hsa-miR-3191-5p, hsa-miR-6807-5p, hsa-miR-27a-3p, hsa-miR-4276, hsa-miR-6750-3p, hsa-miR-548j-5p, hsa-miR-4258, hsa-miR-6715b-3p, hsa-miR-4640-5p, hsa-miR-4719, hsa-miR-3924, hsa-miR-4460, hsa-miR-367-5p, hsa-miR-423-5p, hsa-miR-27b-5p, hsa-miR-3613-5p, hsa-miR-186-3p, hsa-miR-3122, hsa-miR-5001-5p, hsa-miR-5580-3p, hsa-miR-7162-5p, hsa-miR-4291, hsa-miR-6759-3p,
hsa-miR-4477a, hsa-miR-6720-5p, hsa-miR-6736-5p, hsa-miR-6883-3p, hsa-miR-3938, hsa-miR-6860, hsa-miR-4510, hsa-miR-6827-3p, hsa-miR-3160-3p, hsa-miR-4728-5p, hsa-miR-363-3p, hsa-miR-524-5p, hsa-miR-3126-3p, hsa-miR-372-3p, hsa-miR-19b-3p, hsa-miR-149-5p, hsa-miR-548av-5p, hsa-miR-203b-5p, hsa-miR-340-3p, hsa-miR-4423-5p, hsa-miR-6840-3p, hsa-miR-6127, hsa-miR-199a-3p, hsa-miR-34a-5p, hsa-miR-4731-5p,
hsa-miR-20a-5p, hsa-miR-378c, hsa-miR-616-5p, hsa-miR-200a-3p, hsa-miR-8079, hsa-miR-490-3p, hsa-miR-6514-3p, hsa-miR-579-3p, hsa-miR-548f-3p, hsa-miR-5088-3p, hsa-miR-548f-5p, hsa-miR-454-3p, hsa-miR-4802-5p, hsa-miR-6878-5p, hsa-miR-4469, hsa-miR-196a-5p, hsa-miR-7151-3p, hsa-miR-3680-3p, hsa-miR-22-5p, hsa-miR-4708-5p, hsa-miR-8076, hsa-miR-6715b-5p, hsa-miR-1827, hsa-miR-302c-5p, hsa-miR-1277-5p,
hsa-miR-6134, hsa-miR-658, hsa-miR-5591-3p, hsa-miR-5692a, hsa-miR-548b-5p, hsa-miR-7156-3p, hsa-miR-5698, hsa-miR-3609, hsa-miR-365b-5p, hsa-miR-4474-3p, hsa-miR-548a-5p, hsa-miR-191-3p, hsa-miR-6793-3p, hsa-miR-561-3p, hsa-miR-548e-3p, hsa-miR-31-5p, hsa-miR-6130, hsa-miR-3941, hsa-miR-3148, hsa-miR-99a-5p, hsa-miR-208a-3p, hsa-miR-10a-5p, hsa-miR-30c-1-3p, hsa-miR-762, hsa-miR-30c-5p,
hsa-miR-3944-5p, hsa-miR-6784-3p, hsa-miR-2276-3p, hsa-miR-6868-3p, hsa-miR-548as-5p, hsa-miR-4668-5p, hsa-miR-660-3p, hsa-miR-548o-5p, hsa-miR-4741, hsa-miR-193a-3p, hsa-miR-103a-2-5p, hsa-miR-7114-3p, hsa-miR-520c-3p, hsa-miR-1278, hsa-miR-6835-3p, hsa-miR-516a-3p, hsa-miR-6889-3p, hsa-miR-6778-3p, hsa-miR-6509-5p, hsa-miR-6838-5p, hsa-miR-424-3p, hsa-miR-329-3p, hsa-miR-19a-5p, hsa-miR-6072, hsa-miR-5680,
hsa-miR-519d-3p, hsa-miR-550b-2-5p, hsa-miR-564, hsa-miR-378f, hsa-miR-520b-3p, hsa-miR-6779-5p, hsa-miR-3190-3p, hsa-miR-3153, hsa-miR-6791-3p, hsa-miR-4772-3p, hsa-miR-216b-3p, hsa-miR-4482-3p, hsa-miR-609, hsa-miR-7112-3p, hsa-miR-629-3p, hsa-miR-98-5p, hsa-miR-3689e, hsa-miR-195-5p, hsa-miR-15a-5p, hsa-miR-4662a-5p, hsa-miR-3157-5p, hsa-miR-301b-3p, hsa-miR-4688, hsa-miR-6777-3p, hsa-miR-567,
hsa-miR-3945, hsa-miR-2114-5p, hsa-miR-548c-5p, hsa-miR-4480, hsa-miR-615-3p, hsa-miR-194-5p, hsa-miR-301a-3p, hsa-miR-1279, hsa-miR-4796-3p, hsa-miR-6089, hsa-miR-4755-3p, hsa-miR-4438, hsa-miR-4726-5p, hsa-miR-4638-5p, hsa-miR-1914-5p, hsa-miR-150-5p, hsa-miR-6862-5p, hsa-miR-3922-3p, hsa-miR-8084, hsa-miR-4252, hsa-miR-500b-3p, hsa-miR-4524b-3p, hsa-miR-6506-5p, hsa-miR-204-5p, hsa-miR-548ae-5p,
hsa-miR-4711-5p, hsa-miR-6893-5p, hsa-miR-502-5p, hsa-miR-375-3p, hsa-miR-4729, hsa-miR-6733-5p, hsa-miR-877-5p, hsa-miR-19a-3p, hsa-miR-761, hsa-miR-425-5p, hsa-miR-5585-3p, hsa-miR-1825, hsa-miR-5584-5p, hsa-miR-107, hsa-miR-6773-3p, hsa-miR-1343-3p, hsa-miR-3198, hsa-miR-619-5p, hsa-miR-5193, hsa-miR-922, hsa-miR-6783-5p, hsa-miR-6133, hsa-miR-4266, hsa-miR-4487, hsa-miR-6847-3p,
hsa-miR-4524a-3p, hsa-miR-34b-3p, hsa-miR-9500, hsa-miR-4295, hsa-miR-4778-3p, hsa-miR-1180-5p, hsa-miR-6734-5p, hsa-miR-30b-5p, hsa-miR-519b-3p, hsa-miR-4430, hsa-miR-6511a-5p, hsa-miR-4659a-3p, hsa-miR-548a-3p, hsa-miR-623, hsa-miR-5693, hsa-miR-6076, hsa-miR-3606-5p, hsa-miR-518c-5p, hsa-miR-5089-5p, hsa-miR-4310, hsa-miR-4534, hsa-miR-431-5p, hsa-miR-134-5p, hsa-miR-371a-5p, hsa-miR-6841-3p,
hsa-miR-744-3p, hsa-miR-6760-5p, hsa-miR-655-5p, hsa-miR-141-3p, hsa-miR-548i, hsa-miR-4715-3p, hsa-miR-3973, hsa-miR-5195-3p, hsa-miR-450a-1-3p, hsa-miR-6734-3p, hsa-miR-106a-3p, hsa-miR-6513-5p, hsa-miR-3926, hsa-miR-6862-3p, hsa-miR-3616-5p, hsa-miR-126-5p, hsa-miR-3689b-5p, hsa-miR-331-5p, hsa-miR-4659b-3p, hsa-miR-3664-3p, hsa-miR-3184-5p, hsa-miR-196b-5p, hsa-miR-497-5p, hsa-miR-3612, hsa-miR-612,
hsa-miR-1303, hsa-miR-21-5p, hsa-miR-15b-5p, hsa-miR-5588-3p, hsa-miR-211-5p, hsa-miR-362-3p, hsa-miR-346, hsa-miR-7977, hsa-miR-95-5p, hsa-miR-3619-5p, hsa-miR-4773, hsa-miR-1976, hsa-miR-6875-5p, hsa-miR-4749-3p, hsa-miR-6864-3p, hsa-miR-4270, hsa-miR-921, hsa-miR-4264, hsa-miR-455-3p, hsa-miR-548ar-3p, hsa-miR-371b-5p, hsa-miR-506-3p, hsa-miR-25-3p, hsa-miR-3126-5p, hsa-miR-302f,
hsa-miR-4662b, hsa-miR-7847-3p, hsa-miR-3620-5p, hsa-miR-640, hsa-miR-550a-3-5p, hsa-miR-548az-5p, hsa-miR-6516-5p, hsa-miR-3689a-5p, hsa-miR-30c-2-3p, hsa-miR-26b-5p, hsa-miR-6741-3p, hsa-miR-8067, hsa-miR-595, hsa-miR-892c-3p, hsa-miR-203a-3p, hsa-miR-2861, hsa-miR-4771, hsa-miR-548au-5p, hsa-miR-6797-3p, hsa-miR-3679-5p, hsa-miR-551b-5p, hsa-miR-20b-5p, hsa-miR-5189-5p, hsa-miR-548ao-5p, hsa-miR-8082,
hsa-miR-548aw, hsa-miR-877-3p, hsa-miR-4522, hsa-miR-1298-3p, hsa-miR-4675, hsa-miR-100-5p, hsa-miR-27b-3p, hsa-miR-302b-3p, hsa-miR-939-3p, hsa-miR-124-3p, hsa-miR-5011-5p, hsa-miR-4793-3p, hsa-miR-486-3p, hsa-miR-32-3p, hsa-miR-8055, hsa-miR-484, hsa-miR-326, hsa-miR-214-5p, hsa-miR-6764-3p, hsa-miR-6511b-5p, hsa-miR-5190, hsa-miR-513b-5p, hsa-miR-4309, hsa-miR-193b-3p, hsa-miR-3116,
hsa-miR-142-5p, hsa-miR-500a-5p, hsa-miR-190b-5p, hsa-miR-4795-3p, hsa-miR-4269, hsa-miR-6839-3p, hsa-miR-6873-5p, hsa-miR-2467-3p, hsa-miR-1915-5p, hsa-miR-3936, hsa-miR-6749-3p, hsa-miR-6727-3p, hsa-miR-589-5p, hsa-miR-548h-5p, hsa-miR-4733-3p, hsa-miR-526b-5p, hsa-miR-4789-3p, hsa-miR-526b-3p, hsa-miR-4684-5p, hsa-miR-5585-5p, hsa-miR-498-5p, hsa-miR-6500-3p, hsa-miR-302c-3p, hsa-miR-499b-5p, hsa-miR-342-5p,
hsa-miR-6508-5p, hsa-miR-4426, hsa-miR-137-3p, hsa-miR-1287-5p, hsa-miR-548ay-5p, hsa-miR-106a-5p, hsa-miR-4439, hsa-miR-6731-5p, hsa-miR-4498, hsa-miR-1304-5p, hsa-miR-7157-5p, hsa-miR-1910-3p, hsa-miR-4673, hsa-miR-3176, hsa-miR-1261, hsa-miR-6783-3p, hsa-miR-7113-5p, hsa-miR-21-3p, hsa-miR-32-5p, hsa-miR-6811-3p, hsa-miR-6499-3p, hsa-miR-4513, hsa-miR-96-5p, hsa-miR-4750-3p, hsa-miR-302a-3p,
hsa-miR-4533, hsa-miR-6077, hsa-miR-6742-3p, hsa-miR-23b-3p, hsa-miR-4779, hsa-miR-4764-3p, hsa-miR-548n, hsa-miR-4279, hsa-miR-3136-5p, hsa-miR-17-5p, hsa-miR-4455, hsa-miR-890, hsa-miR-6866-5p, hsa-miR-3064-3p, hsa-let-7b-5p, hsa-miR-365a-5p, hsa-miR-3611, hsa-miR-153-3p, hsa-miR-367-3p, hsa-miR-6790-3p, hsa-miR-4441, hsa-miR-4478, hsa-miR-548w, hsa-miR-3652, hsa-miR-6829-3p,
hsa-miR-7114-5p, hsa-miR-665, hsa-miR-4287, hsa-miR-6513-3p, hsa-miR-575, hsa-miR-4284, hsa-miR-8485
